Transcription factor: EEA1 (early endosome antigen 1)
Species: Homo sapiens
Database: ChEA3 tissue library, retina
Content: genes co-expressed with the factor in samples of this tissue

Co-expressed genes (299):
TSC22D2, PTPN11, BMP2K, STYX, TMTC3, DNAJC13, ITGA4, ACSL4, BROX, PPP3CA, ASCC3, KRAS, ZBTB38, FHIP2A, TASOR, HIF1A, SLC25A24, MIER1, F3, DCUN1D1, EXOC6B, KPNA4, STXBP5, HS3ST3A1, ZBED6,
ANKRD13A, PDP1, KCTD9, SMAD5, CDC73, ELK4, TCP11L1, SPTBN1, LARP4B, COL12A1, DCBLD2, AC234582.1, REST, AC093724.2, HIC1, CNN3, ASPH, KPNA3, EDEM1, ERBIN, CDC50A, PALM2AKAP2, ATP13A3, WDR36, ARID5B,
ROCK2, MBNL1, FRMD6, LRRFIP2, STARD13, MOB1A, CEACAMP11, AC004231.7, PDCD6IP, GLS, ANKIB1, UGCG, ATP2B4, CDY4P, SPRED1, FILIP1L, VPS13A, DOCK5, FNIP1, ZMAT3, ERGIC2, PURA, TICAM2, PPP1CB, PYROXD1,
INSYN2B, STRN3, AP4E1, RAB8B, ABHD5, CPED1, CATSPER1, RND3, LRP1, CEP295NL, BCL10, CSNK1A1, NCEH1, ATL3, BNIP2, BNC2, MTDH, RNF144B, HIVEP2, KRT80, RP11-494K3.2, OGFRL1, FAS, FBXO32, RP11-144H23.2,
LUZP1, SERPINB7, BAG2, OSBPL3, TANK, KRT34, SBNO1, MYL6BP1, RECK, PRELID3BP8, EMB, GALNT4, ADAM12, H3-7, TMEM87B, SLAIN2, FRG1JP, SELPLG, CLIP1, NKX3-1, RAB22A, NABP1, BBX, TGFB2, PSMD12,
AC009237.10, ELOCP31, LIMA1, TEAD1, CORO1C, KCNMA1, VGLL3, RP11-170N16.2, PPP1R12A, AC090094.1, BAG4, SOD2P1, ZNF703, SOCS4, RP11-190A12.7, SH3RF2, TMOD3, BPNT2, MDM2, ECM1, PAFAH1B2, TMEM217, CENPE, MSANTD3, SEPTIN11,
BMAL2, AC003958.1, KRT41P, B3GNTL1P1, SHOC2, RP11-589M4.4, MYH9, SH2D4A, GNPTAB, RP11-1017G21.3, CLIC4, THRAP3, PHLDB2, TGFBI, RP4-744I24.4, MED28P1, APPL1, IKBIP, TMEM263, CLOCK, AC093616.4, NF2, FGF5, IL12A, SCAF11,
RAP1AP, CCDC6, WASHC4, RAB10, MARCHF4, LONRF2P1, AC133141.1, NUDT4, FAT1, CEACAMP6, CACYBPP3, KRT31, NR2F2, MYLK, RP11-745A24.1, CRIM1, STAM2, BDNF, CPOX, GREP1, PRKCA, CUL2, RP1-136J15.1, ARF6, TRIP11,
UACA, RPL23AP64, LNPK, POLK, PLCB4, IPO8, BCAP29, GPD2, APCDD1L, MDFIC, OR10Y1P, CAPN2, TNIK, RB1, AP1B1P1, STEAP2, PDLIM1P4, UGDH, FAM120A, PROZ, RELL1, IFITM4P, DRAM1, GLIPR1, LIMS1,
KLHL20, DCK, ME1, HCG9P5, TMPPE, LIN7C, SLF2, PAPSS2, CLMP, UHMK1, SEPTIN10, KIF20B, EXT1, PIP4K2A, TASOR2, RPL18AP7, DNAJB4, BMPER, IL7R, KIF5B, NT5E, IL6ST, GBP3, KRTAP2-3, AF001550.9,
AC008173.1, SPDL1, C19orf67, SLC25A32, AC108463.2, AOX1, PNPO, CYTH3, NFIC, LARP4, PHACTR2, DOCK10, MORF4L2P1, HTR7P1, TGS1, RP2, ACTR2, RP11-14I17.1, RP11-315D13.1, RP11-626I20.1, RAB27B, RPS12P5, CTA-276O3.4, SNRPGP5, RPS29P2,
ASXL2, GDF5, SMC2, PHAX, DLC1, PITPNM3, ZCCHC24, KTN1, ROCK1, LY96, AFF4, APLF, AC007279.2, RNF169, RP13-128O4.3, SLC25A14P1, SSH1, FAM91A1, VCPIP1, TBC1D23, EIF5A2, CARNMT1, RP1-7G5.5, FAM114A1
